Organism: Caenorhabditis elegans
Source: Gene Ontology annotations
Aspect: biological process
Evidence codes: IMP mutant phenotype

Genes annotated directly (1):
- nhl-2 (B box-type domain-containing protein): involved in, IMP PMID:19269369

GO term: positive regulation of development, heterochronic
Any process that modulates the consistent predetermined time point at which an integrated living unit or organism progresses from an initial condition to a later condition and increases the rate at which this time point is reached.
Identifier: GO:0045962
Synonyms: up regulation of development, heterochronic; up-regulation of development, heterochronic; upregulation of development, heterochronic
Parent terms: is a regulation of development, heterochronic
